Organism: Mus musculus
Source: miEAA, GO Annotations indirect mature

microRNAs (16):
mmu-miR-19b-3p, mmu-miR-539-5p, mmu-miR-200b-3p, mmu-miR-369-3p, mmu-miR-26a-5p, mmu-miR-223-3p, mmu-miR-429-3p, mmu-miR-146a-5p, mmu-miR-374b-5p, mmu-miR-17-5p, mmu-miR-425-5p, mmu-miR-301b-3p, mmu-miR-5101, mmu-miR-200c-3p, mmu-miR-362-5p, mmu-miR-136-5p

microRNA set: cytoskeletal regulatory protein binding (GO:0005519)
